Organism: Homo sapiens
Source: Harmonizome dataset Pathway Commons Protein-Protein Interactions
Set type: interacting protein
Association: protein-protein associations from low-throughput or high-throughput protein-protein interaction data
Measurement: association by data aggregation

Genes (8):
- AHSP (alpha hemoglobin stabilizing protein)
- CALU (calumenin)
- CUL3 (cullin 3)
- MTHFD1 (methylenetetrahydrofolate dehydrogenase, cyclohydrolase and formyltetrahydrofolate synthetase 1)
- REL (REL proto-oncogene, NF-kB subunit)
- RPLP1 (ribosomal protein lateral stalk subunit P1)
- RPS26 (ribosomal protein S26)
- UBC (ubiquitin C)

Gene set: TMEM165
transmembrane protein 165. This gene encodes a predicted transmembrane protein with a perinuclear Golgi-like distribution in fibroblasts. Mutations in this gene are associated with the autosomal recessive disorder congenital disorder of glycosylation, type IIk. Knockdown of this gene's expression causes decreased sialylation in HEK cells and suggests this gene plays a role in terminal Golgi glycosylation. Alternative splicing results in multiple transcript variants. [provided by RefSeq, Jul 2012] (NCBI Entrez Gene Database, 55858)
Link: http://www.ncbi.nlm.nih.gov/gene/55858
